Organism: Gallus gallus
Source: Gene Ontology annotations
Aspect: biological process
Evidence codes: IBA biological aspect of ancestor; IEA electronic annotation

Genes annotated directly (3):
- LOC107056139 (pantetheinase-like): involved in, IBA
- PANK2: involved in, IEA
- VNN2 (vanin 2): involved in, IBA

GO term: pantothenate metabolic process
The chemical reactions and pathways involving pantothenate, the anion of pantothenic acid, the amide of beta-alanine and pantoic acid. It is a B complex vitamin that is a constituent of coenzyme A and is distributed ubiquitously in foods.
Identifier: GO:0015939
Synonyms: pantothenate metabolism; vitamin B5 metabolic process; vitamin B5 metabolism
Parent terms: is a modified amino acid metabolic process; is a monocarboxylic acid metabolic process
